Compound: Cysteic Acid
Species: Homo sapiens
Database: DSigDB
Evidence: Therapeutic Target Database

Inhibitor (4):
- CTSL (cathepsin L)
- PDF (peptide deformylase, mitochondrial)
- CDC25B (cell division cycle 25B)
- PTPN1 (protein tyrosine phosphatase non-receptor type 1)
